south
Homo sapiens, Harmonizome dataset GeneRIF Biological Term Annotations

Set type: biological term
Association: gene-biological term associations from literature-supported statements describing functions of genes
Measurement: association by literature curation

Genes (256):
A2M, ABCA1, ABCB1, ABCC6, ABCG2, ACE, ACE2, ACTN3, ACVR1, ADAM12, ADAM33, ADIPOQ, ADRA2C, ADRB1, ADRB2, ADRB3, AGT, AGTR1, AGXT, AKT1, AMH, APH1B, APOA1, APOA5, APOB,
APOC3, APOE, ARL6IP5, ARSB, ATXN7, BDNF, BRCA1, BRCA2, C3, C5, CAPN10, CCL4L1, CCL4L2, CCND1, CCR5, CD14, CD226, CDH1, CETP, CFH, CFTR, CHEK2, CNDP1, COL6A1, COMT,
CP, CRELD1, CRP, CTLA4, CXCL8, CXCR4, CYB5R3, CYBB, CYP17A1, CYP19A1, CYP1A1, CYP1A2, CYP2A6, CYP2B6, CYP2C19, CYP2C8, CYP2C9, CYP2D6, CYP2E1, CYP3A5, CYP4V2, DAOA, DAZ1, DAZ2, DNASE1,
DPP4, DRD2, DRD4, DUSP9, EGFR, EIF2AK3, EIF4G1, ENPP1, EPHX1, ERCC2, F11, F12, F13B, F2, FAM13A, FAS, FCGR2A, FCGR3A, FCGR3B, FGB, FLG, FMR1, FTO, GABRG2, GALNS,
GCH1, GCK, GJA1, GJB2, GJB6, GJC1, GNB3, GPT, GPX1, GRIN2B, GRM3, GSTM1, GSTP1, GSTT1, GSTT2B, H3-3A, HBA2, HBB, HFE, HLA-A, HLA-B, HLA-C, HLA-DQB1, HLA-DRB1, HNF1A,
HSD11B1, HTR2A, HTR2C, ICAM1, IFNG, IGF2BP2, IL10, IL12B, IL18, IL1A, IL1B, IL4R, IL6, IL6R, INHA, INS, IREB2, IRF6, IRS1, IVD, JPH3, KCNQ1, KCNQ3, KRAS, LCT,
LDLR, LEP, LHX6, LIPC, LIPH, LOX, LOXL1, LRRK2, LTA, MAOB, MAPT, MBL2, MBTPS1, MC1R, MICA, MICB, MMP2, MMP3, MSH2, MSX1, MT-ND4, MT-ND6, MTHFR, MTR, MTRR,
MYL2, MYL3, MYOC, NAT2, NEUROD1, NEUROG3, NOD2, NOS1AP, NOS3, NPHS2, NQO1, NR3C1, NR4A2, PAH, PALB2, PARK7, PCK1, PDE4D, PDGFD, PER3, PIK3CA, PINK1, PON1, PPARG, PPOX,
PRKCB, PRKN, PRNP, PRSS1, PTH, PTPN1, PTPN22, RAD51, RAF1, RELN, RET, RP1, SCN2A, SCN5A, SCNN1B, SELP, SERPINA12, SERPINE2, SERPINF1, SHBG, SLC24A5, SLC40A1, SLC45A2, SLC6A3, SLC6A4,
SNCA, SNCAIP, SP110, SRD5A2, STH, TARDBP, TCF7L2, TGFB1, TGFB3, TGFBR2, TH, THBS1, THBS2, TIRAP, TLR3, TLR9, TNF, TNFRSF1B, TNNT2, TP53, TPMT, TPP1, TRPM4, UBE3A, UCP2,
UCP3, UGT1A1, USP26, VDR, XRCC1, ZHX2
